Set: Angioma
Species: Homo sapiens
Database: Enrichr library DisGeNET
Set type: genes associated with a disease
Resource: https://www.disgenet.org

Genes (10):
- BRK1 (BRICK1 subunit of SCAR/WAVE actin nucleating complex)
- FGF4 (fibroblast growth factor 4)
- IDH1 (isocitrate dehydrogenase (NADP(+)) 1)
- IDH2 (isocitrate dehydrogenase (NADP(+)) 2)
- KDR (kinase insert domain receptor)
- KRIT1 (KRIT1 ankyrin repeat containing)
- PTEN (phosphatase and tensin homolog)
- SUCNR1 (succinate receptor 1)
- VEGFA (vascular endothelial growth factor A)
- VHL (von Hippel-Lindau tumor suppressor)
